Organism: Homo sapiens
Source: Harmonizome dataset NURSA Protein Complexes
Set type: protein complex
Association: protein-protein complex associations by identification of protein in complex recovered using IP-MS
Measurement: protein complex by immuno-precipitation followed by mass spectrometry

Genes (98):
- PCNT (pericentrin)
- TP53BP1 (tumor protein p53 binding protein 1)
- HNRNPK (heterogeneous nuclear ribonucleoprotein K)
- RIF1 (replication timing regulatory factor 1)
- PCBP2 (poly(rC) binding protein 2)
- SHMT2 (serine hydroxymethyltransferase 2)
- CARS2 (cysteinyl-tRNA synthetase 2, mitochondrial)
- HSPA6 (heat shock protein family A (Hsp70) member 6)
- C4B (complement C4B (Chido/Rodgers blood group))
- HSPA2 (heat shock protein family A (Hsp70) member 2)
- DCD (dermcidin)
- DDX5 (DEAD-box helicase 5)
- DSG1 (desmoglein 1)
- TUBB6 (tubulin beta 6 class V)
- PLOD3 (procollagen-lysine,2-oxoglutarate 5-dioxygenase 3)
- HSPA5 (heat shock protein family A (Hsp70) member 5)
- NSUN4 (NOP2/Sun RNA methyltransferase 4)
- ACTL6A (actin like 6A)
- ARID5A (AT-rich interaction domain 5A)
- SHMT1 (serine hydroxymethyltransferase 1)
- AASDH (aminoadipate-semialdehyde dehydrogenase)
- HSPA8 (heat shock protein family A (Hsp70) member 8)
- SEC31A (SEC31 homolog A, COPII component)
- RUVBL2 (RuvB like AAA ATPase 2)
- ACTG1 (actin gamma 1)
- SRSF7 (serine and arginine rich splicing factor 7)
- CCDC25 (coiled-coil domain containing 25)
- RPS4X (ribosomal protein S4 X-linked)
- HDAC2 (histone deacetylase 2)
- HSP90AB1 (heat shock protein 90 alpha family class B member 1)
- CABIN1 (calcineurin binding protein 1)
- RAB25 (RAB25, member RAS oncogene family)
- FRMPD3 (FERM and PDZ domain containing 3)
- EEF1A2 (eukaryotic translation elongation factor 1 alpha 2)
- PCBP1 (poly(rC) binding protein 1)
- TUBA1C (tubulin alpha 1c)
- ACTG2 (actin gamma 2, smooth muscle)
- VIM (vimentin)
- AGAP1 (ArfGAP with GTPase domain, ankyrin repeat and PH domain 1)
- TUBB (tubulin beta class I)
- CFAP36 (cilia and flagella associated protein 36)
- TUBB2A (tubulin beta 2A class IIa)
- SOX8 (SRY-box transcription factor 8)
- HSPA1B (heat shock protein family A (Hsp70) member 1B)
- SERPINA12 (serpin family A member 12)
- EEF1G (eukaryotic translation elongation factor 1 gamma)
- LYZ (lysozyme)
- EEF1A1 (eukaryotic translation elongation factor 1 alpha 1)
- ANKRD12 (ankyrin repeat domain 12)
- SMARCE1 (SWI/SNF related BAF chromatin remodeling complex subunit E1)
- LGALS3 (galectin 3)
- ABCB4 (ATP binding cassette subfamily B member 4)
- RBBP4 (RB binding protein 4, chromatin remodeling factor)
- ATP11B (ATPase phospholipid transporting 11B (putative))
- RFC2 (replication factor C subunit 2)
- PKD1L3 (polycystin 1 like 3, transient receptor potential channel interacting)
- HSPA4 (heat shock protein family A (Hsp70) member 4)
- PBRM1 (polybromo 1)
- DDX39A (DExD-box helicase 39A)
- PCMT1 (protein-L-isoaspartate (D-aspartate) O-methyltransferase)
- GOLGA4 (golgin A4)
- RARS1 (arginyl-tRNA synthetase 1)
- TUBA3E (tubulin alpha 3e)
- TUBB4B (tubulin beta 4B class IVb)
- HSPA4L (heat shock protein family A (Hsp70) member 4 like)
- TOP2A (DNA topoisomerase II alpha)
- UBN2 (ubinuclein 2)
- CDAN1 (codanin 1)
- NUMA1 (nuclear mitotic apparatus protein 1)
- PIK3CA (phosphatidylinositol-4,5-bisphosphate 3-kinase catalytic subunit alpha)
- NPM1 (nucleophosmin 1)
- HSP90AA1 (heat shock protein 90 alpha family class A member 1)
- TRPM8 (transient receptor potential cation channel subfamily M member 8)
- HSPA1A (heat shock protein family A (Hsp70) member 1A)
- TUBA4A (tubulin alpha 4a)
- ACSBG1 (acyl-CoA synthetase bubblegum family member 1)
- DSP (desmoplakin)
- HDAC1 (histone deacetylase 1)
- DIO1 (iodothyronine deiodinase 1)
- JUP (junction plakoglobin)
- GAR1 (GAR1 ribonucleoprotein)
- KARS1 (lysyl-tRNA synthetase 1)
- SMARCAD1 (SNF2 related chromatin remodeling ATPase with DExD box 1)
- RAB5C (RAB5C, member RAS oncogene family)
- MKI67 (marker of proliferation Ki-67)
- SEC13 (SEC13 homolog, nuclear pore and COPII component)
- IARS1 (isoleucyl-tRNA synthetase 1)
- HSPB1 (heat shock protein family B (small) member 1)
- TRRAP (transformation/transcription domain associated protein)
- RPLP0 (ribosomal protein lateral stalk subunit P0)
- ZNF728 (zinc finger protein 728)
- CLTC (clathrin heavy chain)
- LDHA (lactate dehydrogenase A)
- TENM1 (teneurin transmembrane protein 1)
- ACTB (actin beta)
- GTF2I (general transcription factor IIi)
- TUBB3 (tubulin beta 3 class III)
- POLDIP3 (DNA polymerase delta interacting protein 3)

Gene set: BL701 (TBK1)
